Gene list: DG(20:4(5Z,8Z,11Z,14Z)/20:4(5Z,8Z,11Z,14Z)/0:0)
Species: Homo sapiens
Database: Harmonizome dataset HMDB Metabolites of Enzymes
Link: http://www.hmdb.ca/metabolites/HMDB07518
Set type: metabolite
Association: protein-metabolite associations by manual literature curation
Measurement: association by literature curation

Genes (121):
- PRKCG (protein kinase C gamma)
- PNPLA2 (patatin like domain 2, triacylglycerol lipase)
- SGMS1 (sphingomyelin synthase 1)
- DGAT2L6 (diacylglycerol O-acyltransferase 2 like 6)
- TNS2 (tensin 2)
- PLCH2 (phospholipase C eta 2)
- PLCB2 (phospholipase C beta 2)
- BRAF (B-Raf proto-oncogene, serine/threonine kinase)
- DGKA (diacylglycerol kinase alpha)
- DGKQ (diacylglycerol kinase theta)
- PLCD4 (phospholipase C delta 4)
- GAL3ST1 (galactose-3-O-sulfotransferase 1)
- DGAT2 (diacylglycerol O-acyltransferase 2)
- AGK (acylglycerol kinase)
- RASGRP4 (RAS guanyl releasing protein 4)
- UNC13B (unc-13 homolog B)
- RAF1 (Raf-1 proto-oncogene, serine/threonine kinase)
- PLCB4 (phospholipase C beta 4)
- MOGAT1 (monoacylglycerol O-acyltransferase 1)
- DGKZ (diacylglycerol kinase zeta)
- CIT (citron rho-interacting serine/threonine kinase)
- ARAF (A-Raf proto-oncogene, serine/threonine kinase)
- GMIP (GEM interacting protein)
- ARHGAP45 (Rho GTPase activating protein 45)
- DEF8 (differentially expressed in FDCP 8 homolog)
- LIPF (lipase F, gastric type)
- PLCH1 (phospholipase C eta 1)
- PDZD8 (PDZ domain containing 8)
- CDS1 (CDP-diacylglycerol synthase 1)
- PLCE1 (phospholipase C epsilon 1)
- RASGRP2 (RAS guanyl releasing protein 2)
- VAV3 (vav guanine nucleotide exchange factor 3)
- MYO9A (myosin IXA)
- ARHGAP29 (Rho GTPase activating protein 29)
- PRKCA (protein kinase C alpha)
- PLEKHM1P1 (pleckstrin homology and RUN domain containing M1 pseudogene 1)
- MYO9B (myosin IXB)
- PRKCI (protein kinase C iota)
- PLCG1 (phospholipase C gamma 1)
- ROCK1 (Rho associated coiled-coil containing protein kinase 1)
- DGKK (diacylglycerol kinase kappa)
- RASSF5 (Ras association domain family member 5)
- LIPG (lipase G, endothelial type)
- ROCK2 (Rho associated coiled-coil containing protein kinase 2)
- CDS2 (CDP-diacylglycerol synthase 2)
- KSR2 (kinase suppressor of ras 2)
- DGKH (diacylglycerol kinase eta)
- PRKD1 (protein kinase D1)
- UNC13C (unc-13 homolog C)
- PNLIPRP1 (pancreatic lipase related protein 1)
- MOGAT3 (monoacylglycerol O-acyltransferase 3)
- UNC13A (unc-13 homolog A)
- CEL (carboxyl ester lipase)
- DGKE (diacylglycerol kinase epsilon)
- PRKCB (protein kinase C beta)
- VAV2 (vav guanine nucleotide exchange factor 2)
- ARHGEF28 (Rho guanine nucleotide exchange factor 28)
- PLPP2 (phospholipid phosphatase 2)
- PRKD3 (protein kinase D3)
- PLPP1 (phospholipid phosphatase 1)
- VAV1 (vav guanine nucleotide exchange factor 1)
- KSR1 (kinase suppressor of ras 1)
- PLCB1 (phospholipase C beta 1)
- PNLIP (pancreatic lipase)
- ARHGEF2 (Rho/Rac guanine nucleotide exchange factor 2)
- AWAT2 (acyl-CoA wax alcohol acyltransferase 2)
- PNPLA4 (patatin like domain 4, phospholipase and triacylglycerol lipase)
- PRKCH (protein kinase C eta)
- PLPP3 (phospholipid phosphatase 3)
- CDC42BPG (CDC42 binding protein kinase gamma)
- PLCZ1 (phospholipase C zeta 1)
- AKAP13 (A-kinase anchoring protein 13)
- RASGRP1 (RAS guanyl releasing protein 1)
- DGAT1 (diacylglycerol O-acyltransferase 1)
- LIPA (lipase A, lysosomal acid type)
- LPL (lipoprotein lipase)
- CHN1 (chimerin 1)
- RAPGEF2 (Rap guanine nucleotide exchange factor 2)
- STAC3 (SH3 and cysteine rich domain 3)
- CDIPT (CDP-diacylglycerol--inositol 3-phosphatidyltransferase)
- PLCD1 (phospholipase C delta 1)
- RACGAP1 (Rac GTPase activating protein 1)
- TRPC7 (transient receptor potential cation channel subfamily C member 7)
- STAC (SH3 and cysteine rich domain)
- RASSF1 (Ras association domain family member 1)
- STAC2 (SH3 and cysteine rich domain 2)
- LIPC (lipase C, hepatic type)
- PLCD3 (phospholipase C delta 3)
- PLCB3 (phospholipase C beta 3)
- PNLIPRP3 (pancreatic lipase related protein 3)
- CHN2 (chimerin 2)
- PRKD2 (protein kinase D2)
- PCYT1A (phosphate cytidylyltransferase 1A, choline)
- SNTG1 (syntrophin gamma 1)
- PNPLA3 (patatin like domain 3, 1-acylglycerol-3-phosphate O-acyltransferase)
- DGKG (diacylglycerol kinase gamma)
- RASGRP3 (RAS guanyl releasing protein 3)
- MOGAT2 (monoacylglycerol O-acyltransferase 2)
- AWAT1 (acyl-CoA wax alcohol acyltransferase 1)
- DGKI (diacylglycerol kinase iota)
- PRKCQ (protein kinase C theta)
- PLCG2 (phospholipase C gamma 2)
- CDC42BPB (CDC42 binding protein kinase beta)
- PGS1 (phosphatidylglycerophosphate synthase 1)
- CDC42BPA (CDC42 binding protein kinase alpha)
- PRKCE (protein kinase C epsilon)
- DGKD (diacylglycerol kinase delta)
- PNLIPRP2 (pancreatic lipase related protein 2 (gene/pseudogene))
- DAGLA (diacylglycerol lipase alpha)
- PLEKHM1 (pleckstrin homology and RUN domain containing M1)
- LIPE (lipase E, hormone sensitive type)
- DAGLB (diacylglycerol lipase beta)
- TRPC6 (transient receptor potential cation channel subfamily C member 6)
- TRPC3 (transient receptor potential cation channel subfamily C member 3)
- CHPT1 (choline phosphotransferase 1)
- PLEKHM3 (pleckstrin homology domain containing M3)
- PITPNM1 (phosphatidylinositol transfer protein membrane associated 1)
- PRKCD (protein kinase C delta)
- PRKCZ (protein kinase C zeta)
- DGKB (diacylglycerol kinase beta)
- SGMS2 (sphingomyelin synthase 2)
